alanine-tRNA ligase activity
Mus musculus, Gene Ontology annotations

Catalysis of the reaction: ATP + L-alanine + tRNA(Ala) = AMP + diphosphate + L-alanyl-tRNA(Ala).

Identifier: GO:0004813
Synonyms: alanyl-tRNA synthetase activity
Parent terms: is a aminoacyl-tRNA ligase activity
Aspect: molecular function
Evidence codes: IBA biological aspect of ancestor; IDA direct assay; IEA electronic annotation; ISO sequence orthology

Genes annotated directly (3):
- Aars1 (alanyl-tRNA synthetase 1): enables, IDA PMID:27622773; IEA; IBA; ISO
- Aars2 (alanyl-tRNA synthetase 2, mitochondrial): enables, IEA; IBA; ISO
- Aarsd1 (alanyl-tRNA synthetase domain containing 1): enables, IEA
